# ovarian endometrial cancer

Organism: Homo sapiens
Source: Alliance of Genome Resources disease annotations
Evidence codes: IAGP association of genotype and phenotype

An ovary epithelial cancer that has material basis in the endometrium and is located in the ovary.

Associated genes (1):
- ARHGEF10L (Rho guanine nucleotide exchange factor 10 like): implicated, IAGP PMID:29979793

Identifier: DOID:6212
Synonyms: endometrioid neoplasm of ovary; malignant ovarian endometrioid tumor; ovarian endometrioid neoplasm
Parent terms: is a ovary epithelial cancer; is a female reproductive endometrioid cancer
